GO term: regulation of triglyceride metabolic process
Species: Danio rerio
Database: Gene Ontology annotations
Description: Any process that modulates the frequency, rate or extent of the chemical reactions and pathways involving triglyceride, any triester of glycerol.
Identifier: GO:0090207
Parent terms: is a regulation of lipid metabolic process
Regulates: regulates triglyceride metabolic process
Child terms with annotated genes: regulation of triglyceride biosynthetic process (3); regulation of triglyceride catabolic process (2); positive regulation of triglyceride metabolic process (5)
Aspect: biological process
Evidence codes: IMP mutant phenotype; ISS sequence or structural similarity

Genes annotated directly (2):
- mboat7 (membrane bound O-acyltransferase domain containing 7): involved in, ISS
- mpv17 (mitochondrial inner membrane protein MPV17): acts upstream of or within, IMP PMID:34537814

Further genes annotated to more specific terms (5):
- ctdnep1b (CTD nuclear envelope phosphatase 1b)
- ctdnep1a (CTD nuclear envelope phosphatase 1a)
- pnpla2 (patatin-like phospholipase domain containing 2)
- cnep1r1 (CTD nuclear envelope phosphatase 1 regulatory subunit 1)
- abhd5b (abhydrolase domain containing 5, lysophosphatidic acid acyltransferase b)
